Organism: Homo sapiens
Source: Gene Ontology annotations
Aspect: cellular component
Evidence codes: IBA biological aspect of ancestor; IDA direct assay; IEA electronic annotation; NAS non-traceable author statement; TAS traceable author statement

Genes annotated directly (16):
- MTREX (Mtr4 exosome RNA helicase): colocalizes with, IDA PMID:26166824
- EXOSC7 (exosome component 7): part of, NAS PMID:20531386; IBA
- EXOSC8 (exosome component 8): part of, NAS PMID:20531386; IBA
- EXOSC2 (exosome component 2): part of, NAS PMID:20531386; IDA PMID:26166824; IBA
- EXOSC4 (exosome component 4): part of, NAS PMID:20531386; IBA
- EXOSC1 (exosome component 1): part of, NAS PMID:20531386; IBA
- EXOSC9 (exosome component 9): part of, NAS PMID:11879549; NAS PMID:20531386; IDA PMID:22791713; IBA
- EXOSC3 (exosome component 3): part of, IDA PMID:11110791; NAS PMID:20531386; IBA
- EXOSC10 (exosome component 10): part of, NAS PMID:20531386; IDA PMID:26166824; IEA; IBA
- NVL (nuclear VCP like): colocalizes with, IDA PMID:26166824
- MPHOSPH6 (M-phase phosphoprotein 6): colocalizes with, TAS PMID:11719186; IDA PMID:26166824
- EXOSC5 (exosome component 5): part of, NAS PMID:20531386; IBA
- C1D (C1D nuclear receptor corepressor): part of, TAS PMID:17412707
- EXOSC6 (exosome component 6): part of, NAS PMID:20531386; IBA
- DIS3 (DIS3 exosome endoribonuclease and 3'-5' exoribonuclease): part of, IDA PMID:20531386; NAS PMID:20531386; IBA; IEA
- WDR74 (WD repeat domain 74): colocalizes with, IDA PMID:26456651

GO term: nuclear exosome (RNase complex)
A ribonuclease complex that has 3-prime to 5-prime processive and distributive hydrolytic exoribonuclease activity and endoribonuclease activity, producing 5-prime-phosphomonoesters. Participates in a multitude of cellular RNA processing and degradation events preventing nuclear export and/or translation of aberrant RNAs. Restricted to processing linear and circular single-stranded RNAs (ssRNA) only. RNAs with complex secondary structures may have to be unwound or pre-processed by co-factors prior to entering the complex, esp if the 3-prime end is structured.
Identifier: GO:0000176
Synonyms: eukaryotic exosome multienzyme ribonuclease complex; nuclear exosome (ribonuclease complex); nuclear exosome multienzyme ribonuclease complex
Parent terms: is a exosome (RNase complex); is a nuclear protein-containing complex; part of nuclear lumen
Child terms with annotated genes: nucleolar exosome (RNase complex) (10)
